# Endothelial Cell Of arteriole - Large Intestine

Organism: Homo sapiens
Source: Enrichr library HuBMAP ASCTplusB augmented 2022
Set type: marker genes of a cell type
Resource: https://hubmapconsortium.github.io/ccf-asct-reporter/

Genes (103):
RP11-274B18.3, RP11-272G22.2, RP11-271K11.6, RP11-293I14.2, RP11-270C12.3, RP11-285M22.2, RP11-283C24.2, RP11-286H14.4, RP11-286H14.2, RP11-289E15.1, RP11-288C17.1, RP11-281H11.2, RP11-292K15.2, RP11-281O15.7, RP11-294C11.11, RP11-281B1.2, RP11-292B8.2, RP11-272J7.6, RP11-288G3.4, RP11-288D15.1, RP11-274B21.12, RP11-287J9.1, RP11-291L22.9, RP11-271K11.1, RP11-287D1.3,
RP11-270B14.1, RP11-291C6.1, RP11-270M14.1, RP11-281J9.1, RP11-292I17.1, RP11-28B23.1, RP11-274B21.2, RP11-270L13.1, RP11-290L1.6, RP11-288E14.2, RP11-274E7.1, RP11-293F5.8, RP11-294C11.10, RP11-285A15.1, RP11-290I21.2, RP11-290L1.4, RP11-290D2.5, PECAM1, CD36, RP11-284B18.3, RP11-291H24.1, RP11-272G22.3, RP11-271C24.3, RP11-272L13.2, RP11-286B5.1,
RP11-290O12.1, RP11-274B21.1, RP11-272L13.4, RP11-274E6.1, RP11-286H14.1, RP11-290H9.2, RP11-28O3.1, RP11-284L19.1, RP11-281O15.2, RP11-28P17.3, RP11-282M16.1, CD34, RP11-289I10.3, RP11-288C17.3, RP11-274J15.2, RP11-272M24.2, RP11-294C11.3, RP11-290L7.3, RP11-274B21.4, RP11-274B21.3, RP11-274E7.2, RP11-286N22.8, RP11-289A15.1, RP11-290L1.7, RP11-289K10.1,
RP11-270F18.2, RP11-284H12.1, RP11-293B7.1, RP11-294C11.1, RP11-293B20.2, RP11-282M24.1, RP11-274B21.5, RP11-293K19.1, RP11-288K12.1, RP11-291O7.1, RP11-281O15.5, RP11-291L19.1, RP11-288H12.3, RP11-274B21.13, RP11-281P11.1, RP11-288G3.3, RP11-293G6__B.8, RP11-290L7.5, RP11-272G22.1, RP11-290P14.2, RP11-293A21.2, RP11-271K11.5, RP11-292K15.1, RP11-273P3.1, RP11-287F9.1,
RP11-289I10.2, RP11-293D9.2, RP11-272P10.3
